TNFSF13B
Homo sapiens, miEAA, miRTarBase mature

microRNAs (9):
hsa-miR-30a-3p, hsa-miR-202-5p, hsa-miR-30d-3p, hsa-miR-5681b, hsa-miR-215-5p, hsa-miR-30e-3p, hsa-miR-192-5p, hsa-miR-202-3p, hsa-miR-129-5p
